Organism: Homo sapiens
Source: GenCC gene-disease validity submissions

Genes (1):
- IL1R1 (interleukin 1 receptor type 1): limited (autosomal dominant, PanelApp Australia) PMID:37315560

Disease: chronic recurrent multifocal osteomyelitis 3
Identifier: MONDO:0958177
